positive regulation of dendrite morphogenesis (GO:0050775)
Drosophila melanogaster, FlyEnrichr library GO Biological Process 2018

Set type: genes annotated to a Gene Ontology biological process

Genes (11):
spas, lva, GM130, nudE, Rab1, Sar1, kat-60L1, G9a, nudC, Sec23, dar1
